Organism: Mus musculus
Source: miEAA, GO Annotations indirect mature

microRNAs (2):
mmu-miR-384-3p, mmu-miR-3098-5p

microRNA set: muscle atrophy (GO:0014889)
